PMC4020767-pone.0097200.s001.pdf-1-SCRT2 SCRT2
Homo sapiens, Enrichr library Rummagene transcription factors

Study: PMC4020767
Set type: gene sets mined from supplementary tables of open-access papers
Resource: https://rummagene.com/

Genes (32):
- SLC45A3 (solute carrier family 45 member 3)
- ZNF24 (zinc finger protein 24)
- TNPO1 (transportin 1)
- PBX1 (PBX homeobox 1)
- ZNF592 (zinc finger protein 592)
- BTG1 (BTG anti-proliferation factor 1)
- TLR4 (toll like receptor 4)
- SUV39H1 (SUV39H1 histone lysine methyltransferase)
- KCNE3 (potassium voltage-gated channel subfamily E regulatory subunit 3)
- CALN1 (calneuron 1)
- SETX (senataxin)
- SDC1 (syndecan 1)
- FZD4 (frizzled class receptor 4)
- SLC30A8 (solute carrier family 30 member 8)
- TERF2 (telomeric repeat binding factor 2)
- SLC30A3 (solute carrier family 30 member 3)
- GABRE (gamma-aminobutyric acid type A receptor subunit epsilon)
- CD28 (CD28 molecule)
- ZNF629 (zinc finger protein 629)
- SUSD1 (sushi domain containing 1)
- KRT76 (keratin 76)
- ATRN (attractin)
- NAV1 (neuron navigator 1)
- SEMA3E (semaphorin 3E)
- DYRK1A (dual specificity tyrosine phosphorylation regulated kinase 1A)
- USP1 (ubiquitin specific peptidase 1)
- SMURF1 (SMAD specific E3 ubiquitin protein ligase 1)
- MARK4 (microtubule affinity regulating kinase 4)
- TMEM132B (transmembrane protein 132B)
- IMPDH1 (inosine monophosphate dehydrogenase 1)
- ESR1 (estrogen receptor 1)
- SLC39A10 (solute carrier family 39 member 10)
